# ribonucleoside monophosphate biosynthetic process

Organism: Rattus norvegicus
Source: Gene Ontology annotations
Aspect: biological process
Evidence codes: IEA electronic annotation

The chemical reactions and pathways resulting in the formation of a ribonucleoside monophosphate, a compound consisting of a nucleobase linked to a ribose sugar esterified with phosphate on the sugar.

Genes annotated directly: involved in, IEA (4):
- Prps1 (phosphoribosyl pyrophosphate synthetase 1)
- Prps1l1 (phosphoribosyl pyrophosphate synthetase 1-like 1)
- Prps1l3 (phosphoribosyl pyrophosphate synthetase 1-like 3)
- Prps2 (phosphoribosyl pyrophosphate synthetase 2)

Further genes annotated to more specific terms (32):
- Adsl (adenylosuccinate lyase)
- Cad (carbamoyl-phosphate synthetase 2, aspartate transcarbamylase, and dihydroorotase)
- Gart (phosphoribosylglycinamide formyltransferase, phosphoribosylglycinamide synthetase, phosphoribosylaminoimidazole synthetase)
- Nudt2 (nudix hydrolase 2)
- Rfk (riboflavin kinase)
- Uckl1 (uridine-cytidine kinase 1-like 1)
- Ampd1 (adenosine monophosphate deaminase 1)
- Adss1 (adenylosuccinate synthase 1)
- Uprt (uracil phosphoribosyltransferase homolog)
- Ada (adenosine deaminase)
- Adk (adenosine kinase)
- Uck1 (uridine-cytidine kinase 1)
- Dck (deoxycytidine kinase)
- Adss2 (adenylosuccinate synthase 2)
- Hprt1 (hypoxanthine phosphoribosyltransferase 1)
- Gmps (guanosine monophosphate synthase)
- Paics (phosphoribosylaminoimidazole carboxylase and phosphoribosylaminoimidazolesuccinocarboxamide synthase)
- Atic (5-aminoimidazole-4-carboxamide ribonucleotide formyltransferase/IMP cyclohydrolase)
- Aprt (adenine phosphoribosyl transferase)
- Impdh2 (inosine monophosphate dehydrogenase 2)
- Ppat (phosphoribosyl pyrophosphate amidotransferase)
- Dhodh (dihydroorotate dehydrogenase)
- Ampd3 (adenosine monophosphate deaminase 3)
- Ampd2 (adenosine monophosphate deaminase 2)
- Pfas (phosphoribosylformylglycinamidine synthase)
- Umps (uridine monophosphate synthetase)
- Cda (cytidine deaminase)
- Impdh1 (inosine monophosphate dehydrogenase 1)
- Upp1 (uridine phosphorylase 1)
- Rfk-ps3 (riboflavin kinase, pseudogene 3)
- Uck2 (uridine-cytidine kinase 2)
- Upp2 (uridine phosphorylase 2)

Identifier: GO:0009156
Synonyms: ribonucleoside monophosphate anabolism; ribonucleoside monophosphate biosynthesis; ribonucleoside monophosphate formation; ribonucleoside monophosphate synthesis
Parent terms: is a nucleoside monophosphate biosynthetic process
Child terms with annotated genes: purine ribonucleoside monophosphate biosynthetic process (23); pyrimidine ribonucleoside monophosphate biosynthetic process (11); FMN biosynthetic process (2)
